# negative regulation of defense response to virus

Organism: Canis lupus familiaris
Source: Gene Ontology annotations
Aspect: biological process
Evidence codes: IEA electronic annotation

Any process that stops, prevents or reduces the rate or extent of antiviral mechanisms, thereby facilitating viral replication.

Genes annotated directly: involved in, IEA (5):
- ITCH (itchy E3 ubiquitin protein ligase)
- ATG5 (autophagy related 5)
- ILRUN (inflammation and lipid regulator with UBA-like and NBR1-like domains)
- IFT54 (intraflagellar transport 54)
- ATG12 (autophagy related 12)

Further genes annotated to more specific terms (1):
- TARBP2 (TARBP2 subunit of RISC loading complex)

Identifier: GO:0050687
Synonyms: down regulation of antiviral response; down-regulation of antiviral response; downregulation of antiviral response; negative regulation of antiviral response
Parent terms: is a negative regulation of response to biotic stimulus; is a negative regulation of defense response; is a negative regulation of response to external stimulus; is a regulation of defense response to virus
Regulates: negatively regulates defense response to virus
Child terms with annotated genes: negative regulation of defense response to virus by host (1)
